Organism: Bos taurus
Source: Gene Ontology annotations
Aspect: biological process
Evidence codes: IBA biological aspect of ancestor; IEA electronic annotation

Genes annotated directly (1):
- FLAD1 (flavin adenine dinucleotide synthetase 1): involved in, IEA; IBA

GO term: FAD biosynthetic process
The chemical reactions and pathways resulting in the formation of FAD, the oxidized form of flavin-adenine dinucleotide.
Identifier: GO:0006747
Synonyms: FAD anabolism; FAD biosynthesis; FAD formation; FAD synthesis; oxidized flavin adenine dinucleotide biosynthesis; oxidized flavin adenine dinucleotide biosynthetic process
Parent terms: is a FAD metabolic process; is a flavin adenine dinucleotide biosynthetic process
